Organism: Homo sapiens
Source: ChEA3 tissue library, lung
Content: genes co-expressed with the factor in samples of this tissue

Co-expressed genes (300):
G6PC2, ZNF180, HSPBAP1, STKLD1, PFKFB1, CLDN22, EXPH5, SKP1P1, RP5-1068B5.1, RP11-416L21.1, SLC7A13, RP11-483G21.3, OR7E39P, RPS24P8, RP11-758N13.3, APTX, RPS24P6, KCTD9P4, ART3, OR7E43P, KCTD18, GPRASP3, CNPY4, PIAS1, NDUFS6,
RP11-346D6.4, RP11-52B19.10, RP11-531F16.3, KCNJ11, CFAP418, CYP17A1, PRMT8, KCNH6, LDHBP1, RP11-244F12.1, NDUFB5, QTRT1, BHMT, MGC2752, RP3-393P12.1, SLC9B1, RP11-58E21.1, ZNF548, CHCHD5, MED31, GS1-309P15.4, TLCD5, TSLIG2, SPATA1, SPATA31A7,
LY6G5B, RP11-162A23.5, EPHA10, ZNF764, CHEK1, RP11-234N17.1, ZNF594, ZNF544, RPL12P17, FRG2, ZNF148, ST13P5, SCN3B, RAD9B, DAPL1, RP13-383K5.4, TBX6, RP11-3D23.1, MSS51, BTBD18, ZNF28, GARIN2, MRPL48, ZNF2, KCTD9P2,
ASB11, P3H4, TTBK2, AC129778.2, MYO18A, SLAMF6, MLIP, SFMBT1, ETFA, CTD-2124B8.2, ZNF101, ZCCHC9, RP11-492M23.2, RPL12P10, CNOT7, TIAM2, TIMM8B, ZNF611, GCNA, PGBD1, FRMPD1, PABIR3, GRIK1, H2AZP3, WDR5B,
AC016712.1, AIPL1, CDKL5, RP11-248J23.5, POLM, THNSL1, INKA2, IMP4, ELOCP33, ZNF283, ZNF630, RP11-486A14.1, RP11-753C18.8, ZNF724, DDX51, TMEM220, ZFP82, RP11-488C13.1, ZNF660, MRPL49P1, EBPL, RP11-176H8.3, LCTL, TMEM223, SNRPFP1,
MTF2, GRM6, GNL2, ASNSD1, FKBP2, MTCO3P21, ZBTB8B, ZNF763, SLC35G5, KBTBD12, RP11-77H9.1, ZIK1P1, TERF1P5, RP11-941H19.2, KLHL35, AP000275.65, TERF1, EIF2S1, BCL2L14, POLR2J2, RP11-6J24.3, FAHD2CP, NLRX1, ARID3B, CH507-9B2.9,
RTP1, PRSS27, NPHS1, VPS33B, LARP7, AC063976.7, PDHX, OBI1, NXNL1, FUT1, RP13-104F24.3, SNAPC5, KRTAP9-6, TOR1A, YPEL1, RP3-461F17.3, PPIL3, RP11-305B6.1, IFT22, TMEM186, RP11-274J15.2, RP11-362F19.2, NPAT, MICOS13, GIN1,
ZNF521, VSTM2A, ZNF543, TRAPPC4, NCCRP1, PSME3, CASP6, TYW3, CAPNS2, RPL29P25, TTLL2, MYOZ3, UBE2N, KARS1P3, GINS4, TRIM68, OSGEP, ZNF85, AC138028.1, UBXN11, RPS23P6, ALG1L9P, TRAPPC13, KCNG4, AC025335.1,
ZNF675, ZNF766, CINP, HSPD1P6, RAD1, SLC7A9, AC022210.2, STAP2, PDCD7, ZNF816, RP11-791G16.2, ZNF90P1, LETM2, KDM2B, CRYZL1, AOC4P, SAC3D1, CYP1A2, MCEE, CACNB3, SLC25A6P3, TMEM209, CTC-559E9.6, EIF2S2P4, MED18,
PHAX, ZNF747, ATAD5, ZNF576, CNEP1R1, SMIM19, RP11-475C16.1, RP11-270M14.1, PCDHB11, TRIM63, ZNF287, ARID4B, HDAC6, HMGB1P39, PLA2G2C, UBE2E3, ZNF154, NADK2, CC2D1A, PSMD9, RP11-234A1.1, PSMC2, SLC13A5, KHDC1, ZNF563,
SVOP, TXNL1, AC092933.4, PSMD10P2, MRPL35, HTR7P1, RP11-209M4.1, NUP37, AIRE, PHKG1, ACTR6, MRPS7, RPL21P131, TMEM258, HCAR1, MRPS10, CALM2P1, ZNF347, GPAM, NIFK, COMMD10, GSTM4, CCDC62, AAMDC, MILR1,
SPMIP8, TSEN15, FANCE, RPL24P2, UCHL3, SNX29P2, ZMYM5, ZNF431, PXDN, UPB1, PSMF1, IMMP1L, CNGA1, FAM204A, LACTB, ANKAR, BEX3, SLC30A4, CASP9, RP11-1348G14.1, NKAPP1, DDX50P1, SEPHS1P1, NUDT16L1, LNPK

Transcription factor: ZNF613 (zinc finger protein 613)
